GOBP_MALONYL_COA_METABOLIC_PROCESS
Mus musculus, MSigDB 2026.2.Mm, GO biological process

malonyl-CoA metabolic process

Exact source: GO:2001293

Members (7):
Acaca Mlycd Nudt19 Nudt7 Acly Nudt8 Acacb
